# Small Thymus (MP:0000706)

Organism: Mus musculus
Source: Enrichr library KOMP2 Mouse Phenotypes 2022
Set type: genes associated with a phenotype
Resource: https://www.mousephenotype.org/

Genes (28):
Aadac, Hectd3, Pglyrp4, Stx7, Top2a, Tmem248, Tmem74, Spop, Snd1, Hps6, Ecscr, Dip2c, Slc29a3, Rsad1, Kcnn4, Dagla, Lhcgr, Lyn, Slc30a4, Ubd, Gdap1, Aif1l, Angpt2, Fbrsl1, Nfil3,
Psma8, Crx, Upf3b
